# lysine transport

Organism: Sus scrofa
Source: Gene Ontology annotations
Aspect: biological process
Evidence codes: IEA electronic annotation

The directed movement of lysine, 2,6-diaminohexanoic acid, into, out of or within a cell, or between cells, by means of some agent such as a transporter or pore.

Genes annotated directly (1):
- SLC66A1 (solute carrier family 66 member 1): involved in, IEA

Identifier: GO:0015819
Parent terms: is a basic amino acid transport; is a L-lysine transport
